Set: NTF3
Species: Homo sapiens
Database: Harmonizome dataset Pathway Commons Protein-Protein Interactions
Description: neurotrophin 3. The protein encoded by this gene is a member of the neurotrophin family, that controls survival and differentiation of mammalian neurons. This protein is closely related to both nerve growth factor and brain-derived neurotrophic factor. It may be involved in the maintenance of the adult nervous system, and may affect development of neurons in the embryo when it is expressed in human placenta. NTF3-deficient mice generated by gene targeting display severe movement defects of the limbs. The mature peptide of this protein is identical in all mammals examined including human, pig, rat and mouse. [provided by RefSeq, Jul 2008] (NCBI Entrez Gene Database, 4908)
Link: http://www.ncbi.nlm.nih.gov/gene/4908
Set type: interacting protein
Association: protein-protein associations from low-throughput or high-throughput protein-protein interaction data
Measurement: association by data aggregation

Genes (26):
- STAT3 (signal transducer and activator of transcription 3)
- FRS2 (fibroblast growth factor receptor substrate 2)
- HRAS (HRas proto-oncogene, GTPase)
- PLCG1 (phospholipase C gamma 1)
- BDNF (brain derived neurotrophic factor)
- PTPN11 (protein tyrosine phosphatase non-receptor type 11)
- NTRK1 (neurotrophic receptor tyrosine kinase 1)
- RIT2 (Ras like without CAAX 2)
- NRAS (NRAS proto-oncogene, GTPase)
- RASA1 (RAS p21 protein activator 1)
- NTRK2 (neurotrophic receptor tyrosine kinase 2)
- GAB1 (GRB2 associated binding protein 1)
- SHC1 (SHC adaptor protein 1)
- EHD4 (EH domain containing 4)
- NTRK3 (neurotrophic receptor tyrosine kinase 3)
- MCF2L (MCF.2 cell line derived transforming sequence like)
- MAPK14 (mitogen-activated protein kinase 14)
- NGFR (nerve growth factor receptor)
- TIAM1 (TIAM Rac1 associated GEF 1)
- KRAS (KRas proto-oncogene, GTPase)
- GRB2 (growth factor receptor bound protein 2)
- CRKL (CRK like proto-oncogene, adaptor protein)
- SOS1 (SOS Ras/Rac guanine nucleotide exchange factor 1)
- CRK (CRK proto-oncogene, adaptor protein)
- FRS3 (fibroblast growth factor receptor substrate 3)
- RIT1 (Ras like without CAAX 1)
